LB771HNC
Homo sapiens, Harmonizome dataset DepMap CRISPR Gene Dependency

Head and Neck Squamous Cell Carcinoma cell line (Cancer Dependency Map)

Link: https://depmap.org/portal/cell_line/ACH-002265
Set type: cell line
Association: gene-cell line associations by sensitivity of cell line to gene knockdown
Measurement: relative cell proliferation

Genes (1580):
GLOD5, ZNF182, KCND1, TNFAIP6, TBC1D25, FOXP3, CACNA1F, CCDC120, HACD3, ITGA2, KRTAP25-1, SEMA6C, TSTD2, CA14, REDIC1, ARHGAP35, LY75, RBM43, PAPOLG, CNRIP1, ADAM15, CYLC1, USP27X, PCSK1N, WFDC10A,
CDKL4, RNASE2, PORCN, PPP1R3F, LTK, MGAT4D, S100A8, DAPL1, PRR9, AKAP4, DEPDC1B, CDC14A, GK5, SYP, EXD1, C9orf85, CSRP1, RIIAD1, MAGOHB, MSH6, SHROOM4, ARAP2, ZFAND1, WDR13, ARMC12,
TAS2R8, PAGE5, MINDY3, MYO6, PUS10, IFT20, CSTA, SANBR, PAGE4, ACOT6, CYSLTR1, MCHR1, AMER3, DPP8, TFE3, CAPNS2, PLCB4, IVD, HSPB1, TMEM156, TMEM68, EDRF1, NMI, CHAC2, DNAH12,
HMSD, MMRN1, GPR63, FXR1, CCR4, IFT57, NME5, SLC9A8, XPNPEP3, MYOZ1, GNS, FERRY3, SGTB, ASPRV1, SSX1, ZYG11A, ZNF160, CAPN12, FEZ1, ACAA2, FBXO48, S100A16, COMMD1, LGR5, APIP,
SLC38A11, EIF4G3, BAG5, CIPC, CCL17, GCNT4, ARL6, FGG, PLS3, BMP5, WAS, SCRN3, QPCT, CCNB2, PRKAA2, PCOLCE2, THAP9, IL18R1, RRAGB, FCGRT, PHF10, SCN3A, AMMECR1L, TMEM63C, GLRX2,
DNAJC1, ADGRG4, GRIPAP1, RAB5IF, PLEKHO1, IFNA10, GOLPH3L, ERVFRD-1, PARP11, PIP4K2B, LRRC39, FBXW2, SIRAL1, CLSTN2, VAMP4, CELF3, AHSA1, BCAP29, PPP2R1B, EBP, SAA4, PLP2, PLA2R1, CCDC39, BNIPL,
ARPC1A, NHLRC3, IGDCC3, ACADSB, MYO1D, MRTFB, GATA1, S100PBP, METTL27, TRAFD1, RERGL, KCNIP4, RXYLT1, MEI4, SLC1A1, RAD51AP1, TTLL7, SEC22A, PTK7, RABEP1, DIPK2A, DNAJC7, NOMO2, HSD17B13, SLC35G2,
PRR16, SSBP2, LAMP2, ZCCHC10, HTR1F, TMEFF1, GPALPP1, PIBF1, C1orf141, RIOK3, CSNK1G3, GATAD2B, CEP15, MIER1, FAM171B, C16orf96, ARHGAP19, LELP1, OTUD7B, TGFB3, SAMD8, PSEN1, IFNA5, BAG4, HDAC6,
EFNA4, DKK4, HLTF, TEX26, ABHD8, DNASE1, RNF180, PAIP2, TBX19, ANXA9, GPR75, DCAF17, CCL24, PRDX6, THEM4, TMOD4, MAGIX, RBM3, PTCRA, IFI44, CEP83, CYP27C1, CWC27, RWDD3, CCT6B,
PCDHGA6, DEPP1, RNF24, DRICH1, ZNF654, TAS2R30, CARHSP1, VN1R2, ARHGAP26, PCSK5, SCN1A, STAM2, CAAP1, NTRK2, GCNA, IFTAP, CLCN1, BST2, CFAP95, ATP8B2, EVX2, NAA16, A4GNT, KREMEN1, CD320,
LMOD1, BBS4, BOLA1, NWD2, BHMT, CAGE1, FGL2, CD300LG, ZNF175, MAMDC2, BCL7C, PRAF2, GLYATL1, MOCS2, SLC7A4, EPCAM, ANKRA2, ZNF484, RGR, COL4A5, UBR7, TSC22D1, TYW1, SAMD9L, PGLYRP4,
DEFB115, ANGEL1, CLDN9, RD3L, UNC13B, HEYL, PIM2, ARMH1, IL6R, LZIC, CDADC1, TBC1D23, TIMM17B, CD180, KLHL15, LGI1, TSGA10, THADA, TDRKH, ANKMY2, ZNF708, RALBP1, ANKRD34A, GCHFR, ZNF571,
PTGS1, MROH9, ZBTB32, WDR45, CTSK, DCLK3, PTPN12, PLEKHA7, NUP210L, ATP6V0D2, DLG3, WDPCP, LENEP, TRDN, PTCD2, ZFYVE19, NOL4, GKN2, TMEM234, FAIM, PFN2, ARID5B, IFNA8, DTX3, RNF212,
CSRNP2, GSTZ1, MARCKSL1, RHEBL1, PACRGL, GBE1, PRKD3, CERS1, MGST2, ZNF69, C1orf56, CCDC9B, CTH, KRTAP13-3, CEP290, RFX5, ADAMTS8, DAPP1, RHOV, ZNF679, PIGF, ZNF347, FLG2, TEX261, MS4A6E,
ZNF684, MROH2B, TRMT13, CSTPP1, TAS2R20, DDX4, SLC35A1, CIITA, CAMTA2, RAB34, MAN1A1, FAS, GNLY, CCNT2, CRNN, POMT2, VTN, UBAP1L, TMEM161B, MUTYH, TDRD10, NLRC4, SPTAN1, ADAMTSL4, GLDC,
SLC6A4, TAF7L, ADAM32, OTUD4, KISS1, LTAP1, C21orf140, DYRK1B, ARHGEF33, IBTK, PDE6H, TMPRSS11E, MEF2B, TYW3, GIT1, MAPK8IP1, S100A2, NEB, NIBAN2, GRIK1, PMAIP1, ACOT4, TMEM182, VIPAS39, TMEM45B,
RAP1A, PTH, ZNF727, DNAAF8, LCTL, USP45, ECM1, CFAP141, RAB28, MSR1, MTMR1, TMEM176B, SLC38A5, LRFN3, TSPYL2, SLC38A6, SATL1, STAC2, NPR1, AWAT2, RCN2, PCGF2, ZNF630, CORO7, KRTAP3-2,
ZNF808, PNLDC1, ZNF44, HESX1, ALKBH3, NR1I2, PRDX3, ZNF566, COMMD2, CRYZ, COL17A1, APLN, KRT23, NAPSA, TBK1, ZNF714, CHRNB2, ZNF320, TMEM17, SERINC5, TSHR, RTKN2, POFUT4, SOFU1, LIN28B,
PRPSAP2, PTS, KBTBD4, KCNC1, FUT9, CES5A, SLC9C2, SYNRG, FAAH, GPR160, CARMIL2, SLC26A8, PPM1H, ALDH1L2, PANX3, PIP5KL1, SEMA3D, MYO7B, TERB2, CEP57L1, SLC25A12, ZNF578, G3BP1, DESI2, C19orf44,
PAN3, EML4, VSX2, PRRT4, PKNOX2, ROM1, CCDC30, MAK, KLRC4, MSH2, P4HA3, LAIR1, F2, ARMCX5, RAPSN, PAAF1, FBXO3, L1TD1, PQBP1, C5orf22, CEACAM8, DCST2, SAMTOR, SMYD5, ARID5A,
JPH1, NPHP3, AZIN1, CFAP57, FDCSP, BLMH, PHTF1, ISM2, PI3, SLC39A13, NUSAP1, COBLL1, SERTAD3, AKIP1, KCNQ4, PSME4, GOLGB1, TINAG, S100A3, SOX2, CHAC1, FLOT2, BMPR1B, ZBTB7B, SPMIP5,
TRMT11, LYSMD2, HSPA12B, GDF1, TMEM217, DYSF, AQP10, TP53I13, ZNF180, UGGT1, MYH11, GPR21, GPR17, R3HDM4, SHOC1, SLC4A1, USP19, SNX19, KLHL32, JDP2, CFAP69, ABCC12, MRPL30, FERMT3, INSL4,
LCE4A, ZNF486, MPP7, KLHL5, IMPACT, GRIA1, GJA9, GTF2I, ZNF25, C2orf78, RIBC1, EYS, MYH8, CTNNA3, PI4K2B, IDS, ITSN1, SLC27A3, N4BP1, PXYLP1, PPP2R2C, BEX3, NLRC5, TTC3, GPR155,
MYBPC3, TIAL1, PDE3B, DCLRE1A, SAMD13, GDPD2, EPYC, EZH1, IDO1, PLCH1, UNC119, STKLD1, LGALS2, OCRL, BMP15, KCNU1, API5, LRRC63, IQCB1, LIAT1, RAB13, PPIB, CLCA4, DMGDH, CCDC66,
SCG3, USP15, IFT56, PAPOLA, ZNF610, DNAJB7, CNP, ADGRL4, PCMTD1, PDZD9, NDST2, LDLR, MYSM1, TAX1BP1, ADAMTS3, CHDH, DCST1, DNAI3, CCDC93, PPP3CB, CHODL, STK38L, GFY, RGL1, LPIN2,
TRIM46, GDPD1, RDH10, NAGS, RBM20, PSMD5, PITPNC1, GSAP, C1QL1, PKP4, IL17A, GCNT3, RGS7, ZC3H7A, KCNG3, NWD1, ZNF730, DUS4L, RPE65, PIK3C2A, NFE2L2, CHI3L2, OTUD6B, LIN7C, KIAA0825,
MIER3, KRT9, PROSER1, CNR1, SMYD3, XAGE3, CHST10, ZBTB38, SLC6A2, CHP1, IHH, CYP2B6, ZFP64, SNTN, COA4, FBXO22, TBC1D8, CCDC63, SVIP, ACTN4, CCDC22, CPD, UBN1, PGC, TMIGD1,
ALKBH1, THUMPD2, EFCAB7, SLC10A7, SLITRK3, GMCL1, COMT, OSBPL8, IFT38, TIPE2, SH3GL2, TMEM178A, XYLB, LURAP1, GRB14, GRM5, SLC8A1, SGCB, SULT6B1, TMED8, ANKRD35, CSF1R, CSN1S1, UBXN1, SGK3,
NCLN, RAB21, MLLT3, ZSWIM8, DAP, PAQR5, OS9, CCDC70, MYO18A, TRIM59, PPARGC1A, MIEF1, CREB3L4, COX16, CCDC152, SNX7, NR1H3, SET, GALNT3, GPD1, COX19, SPZ1, HROB, SPEF2, C1orf54,
ATP5MGL, SUV39H1, ATAD1, MEOX1, ZNF260, GPR173, EEF1AKMT2, CPXCR1, GOPC, GOT1L1, CEACAM7, ZNF706, CREBBP, HAX1, SERPINB2, ATP6V0E1, LTBP2, RNLS, PARP3, NPM2, SNX29, FTSJ1, KLHDC9, BRME1, GIMAP1,
TRIP12, NUDT14, S100A12, DDR2, SHC3, ZDHHC8, PTP4A1, GIPC2, DHX32, ZNF675, ANP32E, PRKAR1A, BDNF, METTL9, SEC24A, FBXO39, CLDN5, MCHR2, C1orf185, EIF4E1B, ZNF485, TMEM248, GIMAP4, TTLL5, SACK1H,
HMGCLL1, PBX4, KRTCAP2, KMT2B, RMDN3, BTBD7, ALKBH2, ZNF408, PRICKLE3, GABPB2, KCNH3, LONP2, ZG16B, ZNF75A, RNF135, SLC25A35, PLS1, AP3M2, LY96, ALPL, SLC28A1, CPXM1, ITGA10, ASPA, MAP4K2,
NDUFAF2, NIBAN1, DYRK1A, AMDHD2, VWA5B2, SLC1A7, CCL26, OSBPL11, VDAC2, LCE3A, C8orf34, PAFAH2, PPP1R42, TEX12, CLEC4M, MFAP3, TTC23L, ATG5, PLK3, HMGN4, CSPG5, PRKCA, PPY, SMURF1, TLCD4,
ATAD5, NUDT9, EFNA3, PEX11A, TMEM212, LMBRD1, CLDND1, CXorf58, AKR1B15, VPS37D, SPMAP2L, GDF9, TOM1L2, KLC4, C1GALT1, PLSCR5, SPECC1L, RBM18, TEK, COMTD1, HOMER3, P3H4, MMP2, IL23R, ALDH6A1,
ANXA3, STX3, IRS4, GSTM2, PCDHB2, SPTB, KRTAP9-1, GADD45G, TDP1, ARL9, RUNDC1, BNIP5, HS3ST3A1, ELAVL3, RALGAPA2, TLR6, CCDC177, B2M, ZNF426, NAP1L2, PXDNL, ZNF736, EXTL2, LRRC8C, CFAP157,
SLC35E3, PILRB, RASGRP4, RMDN2, CLIP3, SPINT4, CYP4A22, COMMD8, ZNF362, PIF1, ANXA1, GOLT1B, SPTLC2, FLYWCH1, FAM161A, RLIG1, CYP3A43, TRAPPC13, SYCE2, ZFYVE27, CD244, RND1, OOEP, PRKAB2, SUN3,
RWDD2B, KCNN2, BBC3, TMC6, BSN, HEATR6, C6orf163, NEK7, PAK4, PRKAG1, CRTC2, LEMD3, TMEM116, ARHGAP33, CKAP4, SLC38A7, CEBPD, SEMA4D, IL18, CHST8, SIRT2, TRNP1, CDCA4, GPRC6A, TNFRSF17,
WDR93, COL12A1, ARL6IP6, ST14, CD36, SSX5, USP40, S100P, LEAP2, ZNF613, CDKL3, BMP2, TNFSF13, PTBP2, TESK2, HEATR5B, BAMBI, PEBP1, N4BP3, LAX1, GPC3, HIPK4, BEND6, SLC25A46, MATR3,
BCL2L15, CCER2, LARP1, PHOSPHO2, MTMR8, ZNF57, MGAT4C, MPZL1, TUT4, ARB2A, NRDC, TRAPPC2L, C12orf42, HOOK1, CDH10, OAZ2, CHD1L, ASB3, TJAP1, PDZK1, TMEM11, CSNK2A2, PLLP, ACOX2, ZNF841,
RAB11FIP2, MPP3, TMEM70, ALDOC, DCAF4, HMOX2, CEP295, ZNF136, DPRX, PIAS2, EGR2, GDF3, ASH2L, LRRC34, MEPE, RNF141, FIGNL1, PAPPA, PPM1F, MORN2, COX7A1, ABCG1, SLC35H1, CLTCL1, RPRD1A,
PRAMEF12, FRMD4B, LIG4, SERF2, RGS10, CCDC32, KPLCE, DENND4B, ZNF565, AP4S1, IMPA1, PAMR1, NDST4, APP, RNF11, THYN1, FAABTP, LRRN4, MED16, FURIN, MRO, CIART, RNF103, ZNF607, HMGN5,
AOC3, CALB1, THNSL1, LRRC31, ZNF615, POMGNT1, TTC21B, YIPF5, ZNF710, S100A10, EIF1B, N4BP2L2, TICAM1, DHRS13, SLC39A12, MLLT6, ZNF540, CYP2U1, FCER2, TM4SF1, CWH43, APH1A, SYNJ2BP, HSPH1, CNPY2,
ANP32B, RAB3C, ZDHHC22, CCND3, DSG4, MAP7D1, RASL10A, GRN, PDE5A, LINGO4, NCK1, UEVLD, HSP90AA1, TMEM33, RIPPLY3, UBE2E2, MTMR11, ZMYND12, LRRC73, TFPI, WTIP, ABCB11, DNAJC5G, H2BC17, PTMS,
NRXN1, GGN, MRGPRX3, MUCL1, CHRM4, KRTAP4-9, EMB, ABCA1, WASF2, SPMIP10, PCDHA3, TXNDC15, ODF1, DACH1, EMILIN2, SCUBE3, TXNRD2, SYNPO2L, IFNAR2, TMEM138, SLC25A14, SPINK2, DEPDC1, FBXO9, CFAP97D1,
CLEC16A, MTIF2, IQCF5, PAQR7, CORO6, CD47, SPINK6, CKLF, IQCK, SMIM3, HSF2, MCU, SMCHD1, NUCKS1, NIM1K, C2orf15, ENTREP1, NUFIP2, PCDHGA3, MCOLN3, TGFBR3, TMEM41B, ERG28, MAGED2, TSSK3,
PIERCE2, S100A9, YTHDF1, TMOD2, SLC10A1, CLPB, ASB8, NAXD, PRUNE1, CMC1, S100A14, NAGK, SOS1, SLX4, OBSL1, DGLUCY, MTFR1, YTHDC2, TMT1A, HPGDS, CCDC91, MICB, RAB11A, AADAC, RSPH9,
ZNF713, SNX16, SETD1B, INO80D, TRAM1L1, KIAA1586, RND3, IGF1R, NANP, AKTIP, CBY1, FAM168B, STARD6, CRISP1, TNP2, CD59, SNX22, VCPIP1, PEX13, RIN2, GLI1, CABCOCO1, LUC7L2, SHC1, G6PC1,
POGZ, TP53BP1, UBAP2L, MIF, ANKRD6, S100A1, MSTN, GOLGA5, NIPSNAP3B, TIRAP, WFDC10B, YY1AP1, SMPD4, CC2D1B, POLR2M, KIF4B, IL18RAP, CLCC1, BICD2, FGF21, ADRB3, CEP20, MYRF, SPINK14, CMTM6,
ZNF132, TEKT5, CRYBA4, TAS2R50, EYA1, ASPHD2, TM4SF18, MRPL42, FER, FAM222B, CTSL, ARNT, AVPR1A, NPHS1, PLEKHD1, KLK5, VPS35L, MAPKAPK5, IL17RA, ST7L, NSD1, LCE1B, SHISA9, CALN1, ZBTB8A,
CNGB1, ICOS, ELAVL1, SPATA22, TMEM252, TRIT1, THAP2, ZNF687, B4GALNT1, OTUD5, HHEX, CANX, DNAJB6, ABRAXAS2, CHEK2, SELENBP1, LPAR6, SLC39A14, HEATR4, ANKS1B, TMEM53, RAD52, CHCHD5, IRAK4, METTL18,
HENMT1, ITPKA, SLC13A3, PFDN4, TP53I11, TRIM36, FLAD1, PRR3, LGALS9, HLA-DPA1, UBE2Q1, CNGA3, CDC42SE1, P3H1, GABRA2, AMBN, CSDE1, CRYGA, GLMN, TC2N, TMEM255A, FTO, C4orf33, MMACHC, RANBP3L,
STPG4, VIT, DRC5, MAP4K3, E2F7, YDJC, PCCA, SNX6, ZSCAN30, SLC12A8, CAMK2A, MALT1, TPRA1, TAMALIN, UCHL5, NR1D2, DYDC2, LSM14A, MMAA, COMMD3, HOXD8, ALKBH6, MTA1, CBY2, AMZ2,
PLEKHG7, WDR87, GALM, TADA2B, CERS5, CES1, TAF3, BAZ2B, PKLR, HEATR3, RO60, SLC51B, DRAM1, TMEM169, KRTAP27-1, EPCIP, TMEM147, ANO6, ERCC4, ARMC8, APCS, KIF27, YME1L1, C20orf141, CARNMT1,
BAG6, LILRA4, PIGL, ZNF790, APMAP, HTR4, C16orf46, GALNT16, SEZ6, RUNDC3A, CLDN3, HOXD12, FIGLA, KIAA0586, RIC3, AGTPBP1, MAPT, GSTA3, KRT26, TMEM167A, RAB4B, SMIM8, LYPD3, IRS2, CDK19,
PTCHD4, ATP5PO, CFAP100, AREL1, FAM20C, HNRNPA1L2, FAM174B, FOS, MORN5, ERAS, STK17B, SCG2, UBA6, ZC3H11D, HORMAD1, HGF, C21orf91, UACA, EIF2AK2, CNPY3, PNPLA1, SPDYA, EPM2AIP1, SLC22A13, CYP24A1,
CNOT8, UQCR11, TSPAN31, HCK, CD163, RPS6KB1, GAS2L2, CLNK, PSENEN, SPMAP1, BCAT2, CRLF3, BLTP2, CTDSPL, TMEM102, ZSCAN10, C3orf22, AP2A1, ARID1A, VCPKMT, FBP2, MYF6, ASCL3, EXD2, CDCA3,
PAN2, ARFGEF2, PTGR2, MTERF2, COA3, MLF1, C15orf62, NPY1R, CKS2, RNF217, SKOR1, BHMT2, DNAJB12, TRIM77, ZNF429, TP63, GMFG, TPD52L1, PACSIN3, TNPO2, OARD1, KIF1C, CHTOP, DRAM2, LRRIQ1,
DNAJC4, SEMA3G, CPM, RPS6KA4, KLHL4, S100A6, C8orf48, CAT, PIGY, NPFFR2, BEND4, HPR, INHBE, NQO1, MBD6, UBE2D2, SAMD4B, GRIN2A, ETV7, GUCA1C, MYNN, SDF2, MRAP2, ZNF529, SRPK3,
BZW1, ARHGAP24, COL11A1, COMMD9, NIPSNAP3A, SOSTDC1, DOK6, GNAT3, FAM133A, DNAJB9, CSGALNACT2, NUP35, ATP1A3, TMEM221, AFAP1, WIF1, EOGT, PPP1R13B, MED13, LGALS4, C2CD4D, TBXAS1, ELF5, TSLIG3C, COG4,
PCDHA4, GATAD1, RCOR1, LEP, BIRC6, SCN2A, ZNF594, RAB8B, FASTKD5, PUS7L, NEBL, MKKS, RPGR, UQCC5, CTXN3, STAU2, HEXB, TNFRSF12A, CRB2, RFC1, ZNF143, OAT, SCAF11, ZNF430, LIPH,
GPR137, DCK, TWF1, PCDHB1, C2orf68, ABCC8, NPC1L1, FIRRM, TPTE2, MSANTD3, AZIN2, CMTR2, SPRED2, BOLA3, DNAJB1, LRRIQ4, RBAK, USP16, DCUN1D4, DMBX1, NEK6, TAS2R14, PPME1, FBXO27, SUGP2,
TCEAL4, ZC3H6, ZNF451, ANGPTL8, KTN1, AGL, NIPBL, MAP2K5, C1QTNF4, ETV4, F5, GPT2, ASCC3, STAG2, PLA2G12B, NFATC2IP, SUPT20H, SBF2, HPCAL4, CD82, NUDT6, ZNF99, SREBF1, CNTN1, MAN2A1,
TMC2, SLC4A11, ARAP3, CDK13, FUBP3, CUL7, C2orf76, ERLN, HOXD9, MLLT11, CSNK1G1, VAT1, GDAP1, SHE, ZNF76, KIF9, SLCO2A1, BMPER, EGFR, ZMYM1, C17orf107, TXNDC16, ZC3H3, HELQ, NFRKB,
RGS20, CHD6, CRYBB1, FKBP8, ABCC11
